Organism: Mus musculus
Source: miEAA, GO Annotations indirect mature

microRNAs (29):
- mmu-miR-1192
- mmu-miR-124-3p
- mmu-miR-129-5p
- mmu-miR-149-5p
- mmu-miR-17-5p
- mmu-miR-181a-5p
- mmu-miR-185-5p
- mmu-miR-1943-5p
- mmu-miR-20a-5p
- mmu-miR-24-3p
- mmu-miR-26a-5p
- mmu-miR-291a-3p
- mmu-miR-294-5p
- mmu-miR-295-5p
- mmu-miR-3088-3p
- mmu-miR-30a-5p
- mmu-miR-30c-5p
- mmu-miR-30e-5p
- mmu-miR-31-5p
- mmu-miR-340-5p
- mmu-miR-3473a
- mmu-miR-34b-5p
- mmu-miR-433-3p
- mmu-miR-495-3p
- mmu-miR-5101
- mmu-miR-690
- mmu-miR-7a-5p
- mmu-miR-7b-5p
- mmu-miR-882

microRNA set: salivary gland morphogenesis (GO:0007435)
